Organism: Xenopus tropicalis
Source: Gene Ontology annotations
Aspect: cellular component
Evidence codes: IBA biological aspect of ancestor; IEA electronic annotation

Genes annotated directly: located in, IEA | is active in, IBA (7):
- atg5 (autophagy related 5)
- wipi2 (WD repeat domain, phosphoinositide interacting 2)
- ulk1 (unc-51 like autophagy activating kinase 1)
- atg12 (autophagy related 12)
- ulk2 (unc-51 like autophagy activating kinase 2)
- wipi1 (WD repeat domain, phosphoinositide interacting 1)
- atg16l1 (autophagy related 16 like 1)

Genes annotated directly: located in, IEA (5):
- atg2b (autophagy related 2B)
- atg9a (autophagy related 9A)
- stbd1 (starch binding domain 1)
- atg2a (autophagy related 2A)
- atg9b (autophagy related 9B)

Genes annotated directly: is active in, IBA (5):
rb1cc1, stk35, ulk3, wdr45, wdr45b

Further genes annotated to more specific terms (1):
atg14

GO term: phagophore assembly site membrane
A cellular membrane associated with the phagophore assembly site.
Identifier: GO:0034045
Synonyms: PAS membrane
Parent terms: is a membrane; part of phagophore assembly site
Child terms with annotated genes: extrinsic component of phagophore assembly site membrane (1)
